pre-mRNA cleavage required for polyadenylation
Homo sapiens, Harmonizome dataset GO Biological Process Annotations 2023

Link: http://amigo.geneontology.org/amigo/term/GO_0098789
Set type: biological process
Association: gene-biological process associations from curated gene annotations
Measurement: association by literature curation

Genes (12):
- CPSF1 (cleavage and polyadenylation specific factor 1)
- CPSF2 (cleavage and polyadenylation specific factor 2)
- CPSF4 (cleavage and polyadenylation specific factor 4)
- CPSF4L (cleavage and polyadenylation specific factor 4 like)
- CPSF6 (cleavage and polyadenylation specific factor 6)
- CPSF7 (cleavage and polyadenylation specific factor 7)
- CSTF2 (cleavage stimulation factor subunit 2)
- CSTF2T (cleavage stimulation factor subunit 2 tau variant)
- NCBP1 (nuclear cap binding protein subunit 1)
- NCBP2 (nuclear cap binding protein subunit 2)
- NUDT21 (nudix hydrolase 21)
- TUT1 (terminal uridylyl transferase 1, U6 snRNA-specific)
